Transcription factor: HOXA13 (homeobox A13)
Species: Homo sapiens
Database: TFLink, small- and large-scale evidence

Targets (42):
ALDH1A2 ARFIP2 CCT2 CDK7 CDKN2A CNOT7 DYNC2I2 EDC3 HACD2 HOXA9 HOXB8 ISY1 KCTD21 KHDC4 MAGOHB MMAB MVK NAPA ORMDL1 PARP16 PIGO PLSCR4 PMS1 POC5 PTPN11
RCCD1 RPL6 RPL7L1 RPUSD4 SFSWAP SIRAL1 SLC12A9 SLC35B1 SLC4A1AP SMU1 SUPT7L TIMM10B TRMO TSN TXN2 USP35 VPS37A
